Organism: Drosophila melanogaster
Source: Alliance of Genome Resources disease annotations
Evidence codes: IEA electronic annotation

Associated genes (20):
- nAChRalpha6 (nicotinic Acetylcholine Receptor alpha6): marker via orthology, IEA based on CHRNA7 (Hsa)
- nAChRalpha3 (nicotinic Acetylcholine Receptor alpha3): marker via orthology, IEA based on CHRNA4 (Hsa)
- cocoon (cocoon): marker via orthology, IEA based on TARDBP (Hsa)
- Septin4 (Septin 4): marker via orthology, IEA based on SEPTIN4 (Hsa)
- nAChRalpha1 (nicotinic Acetylcholine Receptor alpha1): marker via orthology, IEA based on CHRNA4 (Hsa)
- nAChRalpha2 (nicotinic Acetylcholine Receptor alpha2): marker via orthology, IEA based on CHRNA4 (Hsa)
- AnxB9 (Annexin B9): marker via orthology, IEA based on ANXA5 (Hsa)
- CG8299 (uncharacterized protein): implicated via orthology, IEA based on KLK6 (Hsa)
- park (parkin): marker via orthology, IEA based on PRKN (Hsa)
- PCNA (Proliferating cell nuclear antigen): marker via orthology, IEA based on PCNA (Hsa)
- nAChRalpha5 (nicotinic Acetylcholine Receptor alpha5): marker via orthology, IEA based on CHRNA7 (Hsa)
- TBPH (TAR DNA-binding protein-43 homolog): marker via orthology, IEA based on TARDBP (Hsa)
- Nos (Nitric oxide synthase): implicated via orthology, IEA based on NOS2 (Hsa)
- nAChRalpha7 (nicotinic Acetylcholine Receptor alpha7): marker via orthology, IEA based on CHRNA7 (Hsa)
- CG31954 (uncharacterized protein): implicated via orthology, IEA based on KLK6 (Hsa)
- PCNA2 (Proliferating cell nuclear antigen 2): marker via orthology, IEA based on PCNA (Hsa)
- Gba1b (Glucocerebrosidase 1b): implicated, CEA (Mi{ET1}Gba1b<MB03039>) PMID:33539341; CEA (Mi{ET1}Gba1b<MB03039>|Df(3R)GBA1<ΔTT>) PMID:33539341; CEC (Mi{ET1}Gba1b<MB03039>|Df(3R)GBA1<ΔTT>) PMID:33539341 | implicated via orthology, IEA based on GBA1 (Hsa)
- Try29F (Trypsin 29F): implicated via orthology, IEA based on KLK6 (Hsa)
- Gba1a (Glucocerebrosidase 1a): implicated via orthology, IEA based on GBA1 (Hsa)
- InR (Insulin-like receptor): marker via orthology, IEA based on IGF1R (Hsa)

Disease: Lewy body dementia
A dementia that is characterized by the development of abnormal proteinaceous (alpha-synuclein) cytoplasmic inclusions, called Lewy bodies, throughout the brain that results in progressive decline in mental abilities that has material basis in accumulation of alpha-synuclein, SCNA, (protein). The causal mutation might be in SCNA or SCNB or some other gene(s) but the end result is always accumulation of SCNA in Lewy bodies.
Identifier: DOID:12217
Synonyms: cortical Lewy body disease; dementia with Lewy bodies; diffuse Lewy body disease; DLB; Lewy body disease; Lewy body type senile dementia
Parent terms: is a Parkinsonism; is a dementia
